Organism: Homo sapiens
Source: ChEA3 tissue library, ovary
Content: genes co-expressed with the factor in samples of this tissue

Co-expressed genes (300):
IGFN1, IGFBP1, CLEC4E, CSF1, LIF, RP11-493L12.6, NYAP1, SLCO4A1, RBCK1, ICAM3, IL38, IFNL3, IRF7, COL7A1, ZGLP1, RP11-96C23.12, GDF15, TPRA1, PANX2, PFKFB3, ENO2, IFNL1, PPP2R5B, CCM2L, CELA3A,
DUSP5, FLYWCH1, AC007325.2, HMOX1, RAP2CP1, CYBA, ISM2, NEURL3, FEZF2, BBC3, MNMIP1, HELZ2, ICAM5, FOXE1, IFNL2, IFI35, TNIP1, ZMIZ2, CLDN2, SULT1C2, RELT, CCND3, AC008069.2, IL6, IER3,
MAFG, BCAR1, ITGB3, BATF2, OGFR, PADI1, PLEKHM1, MTND4P19, TINAGL1, HCG4P11, EHBP1L1, GET4, IGLVI-63, GSTA8P, CEBPD, HMX1, RP11-309L24.4, OGDH, LARP7P3, RP11-5A19.5, BAIAP2L2, IFNB1, PPP1R2P1, TTC7A, SH3GL1,
RELB, NKX2-4, DHRS13, ZC3H12A, PRODH, SH2B2, ICAM1, GRK2, ANGPTL4, TP53I13, ARFGAP1, FAM193B, NEURL1, SH2B3, KIFC2, SLC66A1, PIP5KL1, MYEOV, SRXN1, SEMA4A, HEXD, LMF2, RPL38P4, SMAD3, SLC26A11,
DDX41, PML, ADM, EPS8L2, KIFC3, ADORA2A, ZDHHC18, ARHGAP27, DHX58, EBI3, CLCN7, PDLIM7, RHBDD3, ANKRD13D, TRNP1, HAS3, SGSM2, AC006987.5, KLC1, PPP1R1A, USP35, SLC2A6, NPM1P47, SOCS1, TMEFF1,
AC254788.1, GAL3ST1, EIF4EBP1, OAS3, UNKL, ARHGAP4, TNFRSF6B, RAPGEF3, TAF1C, FLII, SQSTM1, SPP1, POLG, P4HB, APBB1IP, OSGIN1, GYS1, PACSIN2, CDY4P, SPSB2, ALOX12B, F8A2, MICE, SLC15A4, TCF15,
SGSH, SYNGR3, FAM219A, TRIM16L, EHD1, HGS, RPS6KA4, ISG20, TCIRG1, NFE2L1, MINK1, BCKDK, ABCB6, PFKFB4, PITPNM1, TSKU, RAB24, RP11-863N1.4, TWF2, SEMA4B, HMGN2P34, QPRT, RNF126, MAPK7, SLC17A3,
APOL1, ERICH1, PAX8, CRYM, PARP10, PWWP2B, DGCR6, ABCC3, RP11-356M20.1, TNFRSF11B, SORBS3, CEP170B, APOL2, UTF1, AP5B1, NFKBIE, KNDC1, LOC440461, GGT1, CIAO3, GRIN2D, DENND4B, DDIT4, PFKP, FADS3,
CAMTA2, TNFAIP2, LRFN4, RP11-927P21.6, KLHDC7A, MAP7D1, GPAT4, SLX1A, ARFRP1, HSF4, PHLDA3, MAD1L1, ZDHHC8, IGFBP6, SACK1G, PRSS53, SIRT6, ADGRG5, PLEKHM2, XDH, CX3CL1, CXCL5, FCAMR, TMEM259, PLK3,
TOP3B, PPP1R16A, LCN1P1, MICALL2, TEX19, GALNT18, CD151, RCC2P1, CORO1B, ACADVL, H1-0, SLC39A13, CITED4, PIEZO1, CORO7, UPK1A, RP11-813N20.2, INF2, ACAP3, MGAT4B, PIK3CD, ESRRA, DNAJB2, PROSER2, CRYBG2,
SLC67A1, CGB7, VPS9D1, LOXL2, ZFHX3, STH, RNF112, NLRC5, GPRC5C, MTG1, HK1, IGLV3-29, SPINDOC, ZNFX1, AMDHD2, RP11-497K15.1, FXYD6-FXYD2, KLF2, DUSP8, BNIP3, SMOX, CORO6, MZT1P2, SULT1C2P2, UBE2O,
SHFL, ARRB1, RIMKLB, AANAT, TRABD, CPNE7, CEBPB, CSF3, IGLV3-26, DVL1, RP11-547L9.1, MTA1, MICAL1, TOLLIP, DGKQ, SPNS1, AGRN, PPP1R3G, KLHL29, DMRTA2, FHOD1, DNMT3B, HIP1R, DOK3, BLVRB

Transcription factor: NFKB2 (nuclear factor kappa B subunit 2)
